Organism: Sus scrofa
Source: Gene Ontology annotations
Aspect: molecular function
Evidence codes: IEA electronic annotation

Genes annotated directly (1):
- HMGA2 (high mobility group AT-hook 2): enables, IEA

GO term: MH2 domain binding
Binding to a MH2 (MAD homology 2) protein domain. The MH2 domain is found at the carboxy-terminus of MAD related proteins such as Smads. The MH2 domain mediates interaction with a wide variety of proteins and provides specificity and selectivity to Smad function and also is critical for mediating interactions in Smad oligomers.
Identifier: GO:0035500
Synonyms: MAD homology 2 domain binding
Parent terms: is a protein domain specific binding
